Disease: multicentric Castleman disease
Species: Rattus norvegicus
Database: Alliance of Genome Resources disease annotations
Description: A Castleman disease characterized by systemic inflammatory symptoms, polyclonal lymphoproliferation, cytopenias, and multiple organ system dysfunction caused by a cytokine storm often including interleukin-6.
Identifier: DOID:0111152
Synonyms: HHV-8-associated multicentric Castleman disease; HHV8 Multicentric Castleman Disease; Idiopathic multicentric Castleman's disease; KSHV-Associated Multicentric Castleman Disease; KSHV Muticentric Castleman Disease; MCD
Parent terms: is a Castleman disease
Evidence codes: IEA electronic annotation

Associated genes (1):
- Cabin1 (calcineurin binding protein 1): implicated via orthology, IEA based on Cabin1 (Mmu)
